microRNA set: NONHSAG011409
Species: Homo sapiens
Database: miEAA, NPInter mature

microRNAs (10):
hsa-miR-495-3p, hsa-miR-199a-5p, hsa-miR-199b-5p, hsa-miR-15b-5p, hsa-miR-494-3p, hsa-miR-103a-2-5p, hsa-miR-5688, hsa-miR-532-3p, hsa-miR-217-5p, hsa-miR-186-3p
